sympathetic chain ganglion
Danio rerio, Alliance of Genome Resources curated wild-type expression

Trunk ganglion which is part of a bilaterally paired set of sympathetic ganglia located anterior and lateral to the spinal cord.

Identifier: ZFA:0001556
Synonyms: paravertebral ganglion
Parent terms: is a trunk ganglion; part of sympathetic nervous system
Aspect: zebrafish anatomy

Genes expressed here (5):
- cadm3 (cell adhesion molecule 3): (Hatching:Long-pec, RNA in situ) PMID:18095341
- calb2b (calbindin 2b): (Adult, immunohistochemistry) PMID:18173770
- phox2bb (paired like homeobox 2Bb): (Larval:Protruding-mouth, RNA in situ) PMID:23754957; (Larval:Day 4, RNA in situ) PMID:23754957; 1 more
- stmn2b (stathmin 2b): (Larval:Day 4, RNA in situ) PMID:19272335
- th (tyrosine hydroxylase): (Larval:Days 7-13, immunohistochemistry) PMID:20685733; (Larval:Days 14-20, immunohistochemistry) PMID:20685733; 2 more
